Organism: Homo sapiens
Source: Rat Genome Database disease ontology annotations
Evidence codes: IAGP association of genotype and phenotype

Genes annotated directly (1):
- SMPX (small muscle protein X-linked): IAGP from ClinVar; IAGP from OMIM; IAGP from ClinVar PMID:25741868

Disease: Distal Myopathy 7
An X-linked recessive disorder affecting only males characterized by onset of distal muscle weakness predominantly affecting the lower limbs between 20 and 60 years of age. Caused by hemizygous mutation in the SMPX gene on chromosome Xp22.
Identifier: DOID:9003346
Synonyms: MPD7; X-linked adult-onset distal myopathy 7
Parent terms: is a distal myopathy
